Organism: Homo sapiens
Source: Harmonizome dataset CTD Gene-Chemical Interactions
Set type: chemical
Association: gene-chemical associations by manual literature curation
Measurement: association by literature curation

Genes (9):
CASR, CD86, CDH1, HSPD1, INS, JUN, MAPK1, MAPK3, RPS6KB1

Set: Neomycin
A broad-spectrum highly toxic antibiotic or mixture of antibiotics produced by a streptomyces (Streptomyces fradiae) and used medically especially to treat local infections. (Chemical Entities of Biological Interest Ontology, CHEBI_7507)
Link: http://ctdbase.org/detail.go?type=chem&acc=D009355
